multiple synostoses syndrome 2
Homo sapiens, Alliance of Genome Resources disease annotations

A multiple synostoses syndrome that is characterized by progressive joint fusions of the fingers, wrists, ankles, and cervical spine; characteristic facies, including a broad hemicylindrical nose; and progressive conductive hearing loss and that has material basis in heterozygous mutation in the GDF5 gene on chromosome 20q11.

Identifier: DOID:0081318
Synonyms: SYNS2
Parent terms: is a multiple synostoses syndrome
Evidence codes: IAGP association of genotype and phenotype

Associated genes (1):
- GDF5 (growth differentiation factor 5): implicated, IAGP
